Organism: Homo sapiens
Source: Harmonizome dataset CTD Gene-Chemical Interactions
Set type: chemical
Association: gene-chemical associations by manual literature curation
Measurement: association by literature curation

Genes (13):
- ABCB11 (ATP binding cassette subfamily B member 11)
- APOE (apolipoprotein E)
- CCL2 (C-C motif chemokine ligand 2)
- CYP2C8 (cytochrome P450 family 2 subfamily C member 8)
- CYP3A4 (cytochrome P450 family 3 subfamily A member 4)
- IL18 (interleukin 18)
- NCF1 (neutrophil cytosolic factor 1)
- NFKB1 (nuclear factor kappa B subunit 1)
- NPPA (natriuretic peptide A)
- RAC1 (Rac family small GTPase 1)
- RELA (RELA proto-oncogene, NF-kB subunit)
- TNF (tumor necrosis factor)
- VCAM1 (vascular cell adhesion molecule 1)

Set: Felodipine
The mixed (methyl, ethyl) diester of 4-(2,3-dichlorophenyl)-2,6-dimethyl-1,4-dihydropyridine-3,5-dicarboxylic acid. A calcium-channel blocker, it lowers blood pressure by reducing peripheral vascular resistance through a highly selective action on smooth muscle in arteriolar resistance vessels. It is used in the management of hypertension and angina pectoris. (Chemical Entities of Biological Interest Ontology, CHEBI_585948)
Link: http://ctdbase.org/detail.go?type=chem&acc=D015736
